Organism: Xenopus tropicalis
Source: Gene Ontology annotations
Aspect: biological process
Evidence codes: IBA biological aspect of ancestor

Genes annotated directly (1):
- tmem165 (transmembrane protein 165): involved in, IBA

GO term: Golgi calcium ion homeostasis
Any process involved in the maintenance of an internal steady state of calcium ions within the Golgi apparatus of a cell or between the Golgi and its surroundings.
Identifier: GO:0032468
Synonyms: calcium ion homeostasis in Golgi; Golgi calcium ion concentration regulation; regulation of calcium ion concentration in Golgi; regulation of Golgi calcium ion concentration
Parent terms: is a intracellular calcium ion homeostasis
